Gene list: GOCC_LOW_DENSITY_LIPOPROTEIN_PARTICLE
Species: Homo sapiens
Database: MSigDB 2026.2.Hs, GO cellular component
Description: low-density lipoprotein particle
Exact source: GO:0034362

Members (9):
APOC2, SELENOS, APOA1, APOB, APOE, APOM, PLA2G7, APP, APOA4
